# Refractory Neoplasm

Organism: Homo sapiens
Source: DisGeNET, all sources
Class: Neoplastic Process

Score below 0.1, mostly text-mined (9):
CCR4, EDN1, BPTF, FGFR1, GABPA, KIT, KRAS, NFE2L2, SOCS3

UMLS: C1335729
